Set: PMC6105627-PHY2-6-e13831-s001.xlsx-Supplementary Table 8-ATII Cell Genes Up-Regulated By CytoMix But Down-Regulatd By MSCs
Species: Homo sapiens
Database: Enrichr library Rummagene signatures
Study: PMC6105627
Set type: gene sets mined from supplementary tables of open-access papers
Resource: https://rummagene.com/

Labelled up (64):
AIM2, ARID5B, ATP6V1B2, BCL10, BIRC3, BLNK, BPGM, CBR3, CCL2, CCL4, CCL4L1, CCL4L2, CXCL1, CXCL13, CXCL2, CXCL3, DDX60, DOCK4, EDN1, FUT8, GLIPR1, GPR171, GRPEL1, GZMA, HDAC9,
HERC6, IL17RB, IL23A, ITGA2, KYNU, MAP3K8, MCTP1, MORC3, MSRB1, NABP1, NAV3, NFE2L3, PDP1, PGBD5, PLA2G4C, PTER, RASGRP3, RND1, RND3, RNF114, RP2, SACS, SAV1, SERPINB3, SERPINB4,
SLAMF7, SLC2A6, SLC35G2, SLC6A14, SRD5A3, STEAP4, TAF1A, TLR3, TNFSF10, TRIM14, TRIM21, TXNRD1, UBA6, ZNF267
